Set: A2058 SKIN TenPx03
Species: Homo sapiens
Database: Enrichr library CCLE Proteomics 2020
Set type: proteins with high abundance in a cell line or tissue by mass spectrometry
Resource: https://portals.broadinstitute.org/ccle

Genes (103):
ECSCR, SNCA, GAS2, TGDS, LRRN1, CDK2, POU3F2, KLF12, SEMA6D, NPHP3, SLC16A4, CYREN, ACTN3, ELAC1, PEG10, APOBEC3G, QPCT, CDH7, CERK, ORM1, RARA, MAGI2, PDE3A, ZSWIM8, FANCB,
MCAM, KCTD20, GCSAML, IER3IP1, SMTNL1, SIRT3, ATP6V1C2, TNFRSF13B, COL9A3, PDILT, CD200, NDEL1, TIGD5, NKIRAS1, MOXD1, CSRP3, IGLC2, LYPD6B, DAPL1, CPEB3, ST6GALNAC2, PER1, VEPH1, YTHDF3, CSRP1,
PRUNE2, NOS1, DNER, FGFR3, PPT2, FEM1A, UBE2G2, SYT11, ERO1B, ZSWIM3, WARS1, PRODH2, EPM2A, DNAH1, S100B, PLA2G4A, BHMT2, KIF26A, FNTA, CDC6, KLHL41, ABCC6, ARHGAP19, ACTN2, COL25A1,
FGD1, ZNF606, CCNE2, RIMKLB, ITPKB, GRAMD1B, PKHD1L1, IBTK, UBE3D, PAQR4, B4GALT2, CNP, RPS4Y1, PTAR1, TLL2, KLHL14, ODC1, CYGB, ACTL8, RIPK4, GPR158, SLC16A6, BAIAP2L2, FEZ2, MZT1,
AREL1, KLHL21, HSPA8
